Disease: Inosine Triphosphatase Deficiency
Species: Rattus norvegicus
Database: Rat Genome Database disease ontology annotations
Identifier: DOID:9004174
Synonyms: INOSINE TRIPHOSPHATE PYROPHOSPHOHYDROLASE DEFICIENCY
Parent terms: is a inherited metabolic disorder
Evidence codes: ISO sequence orthology

Genes annotated directly (1):
- Itpa (inosine triphosphatase): ISO from CTD; ISO from OMIM; ISO from ClinVar PMID:16199547
